Disease: cholangiocarcinoma
Species: Mus musculus
Database: Alliance of Genome Resources disease annotations
Description: A bile duct adenocarcinoma that has material basis in bile duct epithelial cells.
Identifier: DOID:4947
Synonyms: adult primary cholangiocarcinoma; adult primary cholangiocellular carcinoma; cholangiocarcinomas; Cholangiocellular Carcinoma; cholangiocellular carcinomas; cholangiosarcoma
Parent terms: is a bile duct adenocarcinoma
Child terms with annotated genes: extrahepatic bile duct carcinoma (5); intrahepatic cholangiocarcinoma (29)
Evidence codes: IEA electronic annotation

Associated genes (105):
- Cdkn2a (cyclin dependent kinase inhibitor 2A): marker via orthology, IEA based on CDKN2A (Hsa)
- Mgmt (O-6-methylguanine-DNA methyltransferase): implicated via orthology, IEA based on MGMT (Hsa)
- Adrb2 (adrenergic receptor, beta 2): marker via orthology, IEA based on ADRB2 (Hsa)
- Il4ra (interleukin 4 receptor, alpha): marker via orthology, IEA based on IL4R (Hsa)
- Mmp2 (matrix metallopeptidase 2): marker via orthology, IEA based on Mmp2 (Rno); IEA based on MMP2 (Hsa)
- Hgf (hepatocyte growth factor): marker via orthology, IEA based on HGF (Hsa), Hgf (Rno)
- Slc60a1 (solute carrier family 60 member 1): marker via orthology, IEA based on SLC60A1 (Hsa)
- Mki67 (antigen identified by monoclonal antibody Ki 67): marker via orthology, IEA based on MKI67 (Hsa)
- Epo (erythropoietin): marker via orthology, IEA based on Epo (Rno)
- Slc7a5 (solute carrier family 7 (cationic amino acid transporter, y+ system), member 5): implicated via orthology, IEA based on SLC7A5 (Hsa) | marker via orthology, IEA based on SLC7A5 (Hsa)
- Mir155 (microRNA 155): marker via orthology, IEA based on MIR155 (Hsa)
- Ins1 (insulin I): marker via orthology, IEA based on INS (Hsa)
- Pawr (pro-apoptotic WT1 regulator): marker via orthology, IEA based on PAWR (Hsa)
- Wnt9a (WNT family member 9A): marker via orthology, IEA based on WNT9A (Hsa)
- Abcc2 (ATP-binding cassette, sub-family C member 2): implicated via orthology, IEA based on ABCC2 (Hsa)
- Epor (erythropoietin receptor): marker via orthology, IEA based on Epor (Rno)
- Anxa2 (annexin A2): marker via orthology, IEA based on ANXA2 (Hsa)
- Nos2 (nitric oxide synthase 2, inducible): marker via orthology, IEA based on NOS2 (Hsa)
- Mir192 (microRNA 192): marker via orthology, IEA based on MIR192 (Hsa)
- Gstm3 (glutathione S-transferase, mu 3): implicated via orthology, IEA based on GSTM1 (Hsa)
- Ppp3ca (protein phosphatase 3, catalytic subunit, alpha isoform): marker via orthology, IEA based on PPP3CA (Hsa)
- Prex2 (phosphatidylinositol-3,4,5-trisphosphate-dependent Rac exchange factor 2): implicated via orthology, IEA based on PREX2 (Hsa)
- Ogg1 (8-oxoguanine DNA-glycosylase 1): implicated via orthology, IEA based on OGG1 (Hsa)
- Fscn1 (fascin actin-bundling protein 1): marker via orthology, IEA based on FSCN1 (Hsa)
- Muc16 (mucin 16): marker via orthology, IEA based on MUC16 (Hsa)
- Ugt1a9 (UDP glucuronosyltransferase 1 family, polypeptide A9): marker via orthology, IEA based on UGT1A9 (Hsa)
- Gnas (GNAS complex locus): implicated via orthology, IEA based on GNAS (Hsa)
- Krt7 (keratin 7): marker via orthology, IEA based on KRT7 (Hsa)
- Muc5ac (mucin 5, subtypes A and C, tracheobronchial/gastric): marker via orthology, IEA based on MUC5AC (Hsa)
- Fasl (Fas ligand): implicated via orthology, IEA based on FASLG (Hsa)
- Kit (Kit proto-oncogene receptor tyrosine kinase): marker via orthology, IEA based on KIT (Hsa)
- Gstp2 (glutathione S-transferase, pi 2): implicated via orthology, IEA based on GSTP1 (Hsa)
- Osbp2 (oxysterol binding protein 2): marker via orthology, IEA based on OSBP2 (Hsa)
- Prss2 (serine protease 2): marker via orthology, IEA based on PRSS2 (Hsa)
- Cdkn2b (cyclin dependent kinase inhibitor 2B): marker via orthology, IEA based on CDKN2A (Hsa)
- Rassf8 (Ras association (RalGDS/AF-6) domain family (N-terminal) member 8): marker via orthology, IEA based on RASSF8 (Hsa)
- Anxa8 (annexin A8): marker via orthology, IEA based on ANXA8 (Hsa)
- Tgfbr2 (transforming growth factor, beta receptor II): marker via orthology, IEA based on Tgfbr2 (Rno)
- Try10 (trypsin 10): marker via orthology, IEA based on PRSS2 (Hsa)
- Apoa1 (apolipoprotein A-I): marker via orthology, IEA based on APOA1 (Hsa)
- Alox5 (arachidonate 5-lipoxygenase): marker via orthology, IEA based on ALOX5 (Hsa)
- Muc5b (mucin 5, subtype B, tracheobronchial): marker via orthology, IEA based on MUC5B (Hsa)
- Wdhd1 (WD repeat and HMG-box DNA binding protein 1): implicated via orthology, IEA based on WDHD1 (Hsa)
- Alb (albumin): marker via orthology, IEA based on ALB (Hsa)
- Il6 (interleukin 6): marker via orthology, IEA based on IL6 (Hsa)
- Gstm2 (glutathione S-transferase, mu 2): implicated via orthology, IEA based on GSTM1 (Hsa)
- Ugt1a7c (UDP glucuronosyltransferase 1 family, polypeptide A7C): marker via orthology, IEA based on UGT1A9 (Hsa)
- Ncam1 (neural cell adhesion molecule 1): marker via orthology, IEA based on NCAM1 (Hsa)
- Gstm1 (glutathione S-transferase, mu 1): implicated via orthology, IEA based on GSTM1 (Hsa)
- Panx2 (pannexin 2): marker via orthology, IEA based on PANX2 (Hsa)
- Mir494 (microRNA 494): marker via orthology, IEA based on MIR494 (Hsa)
- Gstp1 (glutathione S-transferase, pi 1): implicated via orthology, IEA based on GSTP1 (Hsa)
- Prrg4 (proline rich Gla (G-carboxyglutamic acid) 4 (transmembrane)): marker via orthology, IEA based on PRRG4 (Hsa)
- Muc1 (mucin 1, transmembrane): marker via orthology, IEA based on MUC1 (Hsa); IEA based on MUC1 (Hsa), Muc1 (Rno)
- Reg2 (regenerating islet-derived 2): marker via orthology, IEA based on REG1A (Hsa)
- Osbpl7 (oxysterol binding protein-like 7): marker via orthology, IEA based on OSBPL7 (Hsa)
- Nat2 (N-acetyltransferase 2 (arylamine N-acetyltransferase)): implicated via orthology, IEA based on NAT2 (Hsa)
- Hdac6 (histone deacetylase 6): marker via orthology, IEA based on HDAC6 (Hsa)
- Nat1 (N-acetyl transferase 1): implicated via orthology, IEA based on NAT2 (Hsa)
- Nat3 (N-acetyltransferase 3): implicated via orthology, IEA based on NAT2 (Hsa)
- Prss1l (serine protease 1 (trypsin 1) like): marker via orthology, IEA based on PRSS2 (Hsa)
- Pir (pirin): marker via orthology, IEA based on PIR (Hsa)
- Try5 (trypsin 5): marker via orthology, IEA based on PRSS2 (Hsa)
- Ptgs2 (prostaglandin-endoperoxide synthase 2): marker via orthology, IEA based on PTGS2 (Hsa)
- Ttr (transthyretin): marker via orthology, IEA based on TTR (Hsa)
- Fgf2 (fibroblast growth factor 2): marker via orthology, IEA based on FGF2 (Hsa)
- Rnf39 (ring finger protein 39): marker via orthology, IEA based on RNF39 (Hsa)
- Prss3 (serine protease 3): marker via orthology, IEA based on PRSS2 (Hsa)
- Mmp9 (matrix metallopeptidase 9): marker via orthology, IEA based on MMP9 (Hsa), Mmp9 (Rno)
- Ppia (peptidylprolyl isomerase A): implicated via orthology, IEA based on PPIA (Hsa)
- Apc (APC, WNT signaling pathway regulator): implicated via orthology, IEA based on APC (Hsa)
- Runx3 (runt related transcription factor 3): marker via orthology, IEA based on RUNX3 (Hsa)
- Try4 (trypsin 4): marker via orthology, IEA based on PRSS2 (Hsa)
- Nr1h4 (nuclear receptor subfamily 1, group H, member 4): marker via orthology, IEA based on Nr1h4 (Rno)
- Mthfr (methylenetetrahydrofolate reductase): implicated via orthology, IEA based on MTHFR (Hsa)
- Ezh2 (enhancer of zeste 2 polycomb repressive complex 2 subunit): implicated via orthology, IEA based on EZH2 (Hsa)
- Il1r2 (interleukin 1 receptor, type II): marker via orthology, IEA based on IL1R2 (Hsa)
- Ins2 (insulin II): marker via orthology, IEA based on INS (Hsa)
- Prss3l (serine protease 3 like): marker via orthology, IEA based on PRSS2 (Hsa)
- Notch1 (notch 1): marker via orthology, IEA based on NOTCH1 (Hsa)
- Tnfaip3 (tumor necrosis factor, alpha-induced protein 3): marker via orthology, IEA based on TNFAIP3 (Hsa)
- Muc4 (mucin 4): marker via orthology, IEA based on Muc4 (Rno); IEA based on MUC4 (Hsa)
- Mdm2 (MDM2 proto-oncogene): marker via orthology, IEA based on MDM2 (Hsa)
- Tgfb1 (transforming growth factor, beta 1): marker via orthology, IEA based on Tgfb1 (Rno); IEA based on TGFB1 (Hsa)
- Prss1 (serine protease 1 (trypsin 1)): marker via orthology, IEA based on PRSS2 (Hsa)
- Slc4a4 (solute carrier family 4 (anion exchanger), member 4): marker via orthology, IEA based on SLC4A4 (Hsa)
- Socs3 (suppressor of cytokine signaling 3): marker via orthology, IEA based on SOCS3 (Hsa)
- Reg1 (regenerating islet-derived 1): marker via orthology, IEA based on REG1A (Hsa)
- Braf (B-Raf proto-oncogene, serine/threonine kinase): implicated via orthology, IEA based on BRAF (Hsa), Braf (Rno)
- Cycs (cytochrome c, somatic): implicated via orthology, IEA based on CYCS (Hsa)
- Ugt1a8 (UDP glucuronosyltransferase 1 family, polypeptide A8): marker via orthology, IEA based on UGT1A9 (Hsa)
- Atg101 (autophagy related 101): marker via orthology, IEA based on ATG101 (Hsa)
- Thbs1 (thrombospondin 1): implicated via orthology, IEA based on THBS1 (Hsa) | marker via orthology, IEA based on THBS1 (Hsa)
- Sox17 (SRY (sex determining region Y)-box 17): marker via orthology, IEA based on Sox17 (Rno)
- Muc3a (mucin 3A, cell surface associated): marker via orthology, IEA based on MUC3A (Hsa)
- Tnc (tenascin C): marker via orthology, IEA based on Tnc (Rno)
- Asph (aspartate-beta-hydroxylase): implicated via orthology, IEA based on ASPH (Hsa)
- Met (met proto-oncogene, receptor tyrosine kinase): marker via orthology, IEA based on MET (Hsa), Met (Rno)
- Gstm6 (glutathione S-transferase, mu 6): implicated via orthology, IEA based on GSTM1 (Hsa)
- Prss56 (serine protease 56): marker via orthology, IEA based on PRSS56 (Hsa)
- Sox2 (SRY (sex determining region Y)-box 2): marker via orthology, IEA based on SOX2 (Hsa)
- Muc2 (mucin 2): marker via orthology, IEA based on MUC2 (Hsa)
- Muc6 (mucin 6, gastric): marker via orthology, IEA based on MUC6 (Hsa)
- Rnf43 (ring finger protein 43): implicated via orthology, IEA based on RNF43 (Hsa)
- Gstp3 (glutathione S-transferase pi 3): implicated via orthology, IEA based on GSTP1 (Hsa)

Further genes annotated to more specific terms (27):
Arid1a, Bap1, Becn1, Fas, Foxp3, Fut1, Fut2, Fut2b, Gata6, Hsp90aa1, Hsp90ab1, Idh1, Idh2, Kmt2c, Kras, Lcn2, Lrp1b, Mir152, Mir200b, Mir221, Pbrm1, Pten, Rac1, Runx1, Smad4,
Tep1, Xpo1
